# adrenergic chromaffin cell hyperplasia

Organism: Mus musculus
Source: Mouse Genome Informatics, Mammalian Phenotype annotations of single-gene genotypes

an increase in the number of the cells of the medulla of the adrenal gland that are innervated by the splanchnic nerve and that are responsible for epinephrine secretion

Genes whose perturbation gives this phenotype (1):
- Ret (ret proto-oncogene): Ret<tm2.1Cos>/Ret<tm2.1Cos> PMID:10675330; Ret<tm2.1Cos>/Ret<+> PMID:10675330

Identifier: MP:0008298
Parent terms: is a abnormal adrenergic chromaffin cell morphology
